# Glc2Man9GlcNAc2 oligosaccharide glucosidase activity

Organism: Dictyostelium discoideum
Source: Gene Ontology annotations
Aspect: molecular function
Evidence codes: IEA electronic annotation

Catalysis of the reaction: Glc(2)Man(9)GlcNAc(2)-[protein] + H2O = GlcMan(9)GlcNAc(2)-[protein] + beta-D-glucopyranose.

Genes annotated directly (1):
- modA (alpha-glucosidase II): enables, IEA

Identifier: GO:0106407
Parent terms: is a alpha-glucosidase activity
